Compounds and their targets, Probes & Drugs
Organism: Homo sapiens

PMID24900824C2-3-1: BUB1 (inhibitor; biochemical pActivity 8.05)
PMID24900824C2-3-2: BUB1 (inhibitor; biochemical pActivity 8.22)
PMID24900824C2-1-1: BUB1 (inhibitor; biochemical pActivity 8.3)
COCARBOXYLASE: BUDB (cofactor)
PD127848: C1R (biochemical pActivity 5.9)
PD074492: C1R (biochemical pActivity 6.1)
PD128765: C1S (biochemical pActivity 7.52)
BCX-1470: C1S (biochemical pActivity 8.8); CFD (biochemical pActivity 7.02); HDAC6 (biochemical pActivity 5.39)
Complement C1s-IN-1: C1S (cellular pActivity 7.44)
Ac-I[CVVQDWGAHRC]T-NH2: C3 (biochemical pActivity 4.89)
Ac-I[CVWQDWGAHRC]T: C3 (biochemical pActivity 4.92)
Ac-I[CV(Dht)QDWGAHRC]T: C3 (biochemical pActivity 4.99)
Ac-I[CV(Yphs)QDWGAHRC]I-NH2: C3 (biochemical pActivity 5.02)
Ac-I[CVHQDWGHHRC]T-NH2: C3 (biochemical pActivity 5.16)
Ac-I[CVWQDWGHHRC]T-NH2: C3 (biochemical pActivity 5.16)
Ac-I[CVFQDWGHHRC]T-NH2: C3 (biochemical pActivity 5.22)
Ac-I[CVSQDWGHHRC]T-NH2: C3 (biochemical pActivity 5.22)
Ac-I[CVTQDWGHHRC]T-NH2: C3 (biochemical pActivity 5.22)
Ac-I[CVWQDWGWHRC]T-NH2: C3 (biochemical pActivity 5.22)
Ac-I[CVYQDWGAHRC]T-NH2: C3 (biochemical pActivity 5.52)
Ac-I[CVWQDWGAHRC]dT: C3 (biochemical pActivity 5.57)
Ac-I[CV(1Nal)QDWGAHRC]T: C3 (biochemical pActivity 5.75)
Ac-I[CV(2Igl)QDWGAHRC]T: C3 (biochemical pActivity 5.82)
Ac-I[CV(2Igl)QDWGAHRC]T-NH2: C3 (biochemical pActivity 5.85)
Ac-I[CV(2Nal)QDWGAHRC]T: C3 (biochemical pActivity 5.85)
Ac-I[CV(Bta)QDWGAHRC]T: C3 (biochemical pActivity 6.1)
Ac-I[CV(Bta)QDWGAHRC]T-NH2: C3 (biochemical pActivity 6.1)
Ac-I[CV(Bpa)QDWGAHRC]T-NH2: C3 (biochemical pActivity 6.22)
Ac-I[CV(2Nal)QDWGAHRC]T-NH2: C3 (biochemical pActivity 6.3)
Ac-ICVWQD(5fW)GAHRCT-NH2: C3 (biochemical pActivity 6.9)
Ac-ICV(1MeW)QDWGAHRCT-NH2: C3 (biochemical pActivity 7.23)
AMY-101: C3 (inhibitor; drug target)
oryzatensin: C3AR1 (agonist)
albutensin A: C3AR1 (agonist)
TLQP-21: C3AR1 (agonist, partial agonist)
casoxin C: C3AR1 (agonist; biochemical pActivity 4.4)
C3a receptor agonist: C3AR1 (agonist; biochemical pActivity 6.1; cellular pActivity 5.9)
FLPLAR: C3AR1 (agonist; biochemical pActivity 6.4; cellular pActivity 6.39)
BR103: C3AR1 (agonist; biochemical pActivity 7.7; cellular pActivity 7.65)
JR14a: C3AR1 (agonist; biochemical pActivity 8.0; cellular pActivity 8.05)
